# N-acetylneuraminate 9-O-acetyltransferase activity

Organism: Bos taurus
Source: Gene Ontology annotations
Aspect: molecular function
Evidence codes: IBA biological aspect of ancestor; IEA electronic annotation

Catalysis of the reaction: CMP-N-acetyl-beta-neuraminate + acetyl-CoA = CMP-N-acetyl-9-O-acetyl-beta-neuraminate + CoA.

Genes annotated directly (1):
- CASD1 (CAS1 domain containing 1): enables, IEA; IBA

Identifier: GO:0047186
Synonyms: N-acetylneuraminate 7-O(or 9-O)-acetyltransferase activity
Parent terms: is a O-acetyltransferase activity
